Gene list: KAT2B
Species: Homo sapiens
Database: Harmonizome dataset MSigDB Cancer Gene Co-expression Modules
Description: K(lysine) acetyltransferase 2B. CBP and p300 are large nuclear proteins that bind to many sequence-specific factors involved in cell growth and/or differentiation, including c-jun and the adenoviral oncoprotein E1A. The protein encoded by this gene associates with p300/CBP. It has in vitro and in vivo binding activity with CBP and p300, and competes with E1A for binding sites in p300/CBP. It has histone acetyl transferase activity with core histones and nucleosome core particles, indicating that this protein plays a direct role in transcriptional regulation. [provided by RefSeq, Jul 2008] (NCBI Entrez Gene Database, 8850)
Link: http://www.broadinstitute.org/gsea/msigdb/cards/GNF2_PCAF
Set type: co-expressed gene
Association: gene-gene associations by co-expression of genes across collections of microarray samples
Measurement: gene expression by microarray or RNA-seq

Genes (36):
XPO7, HMBS, KAT2B, LPIN2, RHCE, AHSP, PPOX, TSPO2, MARCHF8, RHD, GYPA, CA2, TRAK2, GYPE, TSPAN5, SLC4A1, RHAG, EPB42, SPTB, ERMAP, MAP2K3, SELENBP1, ALAD, CROCCP2, EIF2AK1,
SPTA1, MARK3, TRIM10, FBXO9, EIF1AY, CLIC2, ANK1, GYPB, HBQ1, FECH, ALAS2
